HT-144
Homo sapiens, Enrichr library DepMap CRISPR GeneDependency CellLines 2023

Set type: genes whose CRISPR knockout reduces the fitness of a cancer cell line
Resource: https://depmap.org/

Genes (726):
A3GALT2, ABHD11, ABHD15, ABRA, ACBD3, ACD, ADIRF, ADNP, ADRM1, ADSS2, AHCYL1, ALG10B, AMBP, AMFR, ANKMY2, ANKRD52, ANKRD54, ANKRD65, ANP32E, ARK2N, ARL6IP6, ARMC10, ASF1A, ATIC, ATP1B3,
ATP23, ATP5IF1, ATP5MC1, ATP5ME, ATP5MG, ATP5PF, AURKAIP1, AVIL, BAG1, BAG6, BAP1, BARD1, BAZ1B, BCDIN3D, BCS1L, BICDL2, BIRC6, BLTP2, BRAF, BRCA1, BRCA2, BRD1, BRI3, BRK1, BRMS1,
C11orf68, C12orf56, C16orf86, C17orf58, C1D, C1QBP, C1QTNF12, C1QTNF4, C22orf39, C2orf68, C3orf38, C4orf46, C5orf15, C8orf76, CACNB3, CALML6, CAMSAP2, CANX, CASC3, CASKIN1, CAST, CCDC12, CCDC137, CCDC184, CCDC6,
CCDC74B, CCDC85B, CCDC9, CCNB1IP1, CCND3, CCNT1, CCT8L2, CD68, CDC25A, CDC42SE1, CDK5RAP2, CDS2, CEBPB, CEMP1, CENPP, CEP131, CEP295, CEP57, CEP78, CEP97, CERS2, CFAP119, CHAC1, CHD8, CHKA,
CIT, CLCC1, CLPB, CNBP, CNTF, COA7, COASY, COG4, COG5, COG6, COIL, COMMD6, COMMD8, COPRS, COQ10B, COQ2, COQ7, COX10, COX11, COX18, COX4I1, COX5B, COX6C, CPOX, CREG2,
CRELD2, CRTC3, CS, CSH2, CSTF2, CTXN1, CXCL2, CYC1, CYP27B1, DAGLB, DCAKD, DCP2, DDA1, DDN, DDX1, DDX39A, DDX43, DENND5A, DERL2, DHRS1, DHX30, DICER1, DKK2, DLD, DNAH10,
DNAJA1, DNAJC13, DOLK, DPM3, DPY19L2, DRAP1, DRG1, DROSHA, DSCC1, DTD2, DUSP3, DVL1, EARS2, EED, EEF1AKMT3, EEF1E1, EGLN1, EGR2, EGR4, EHD1, EIF3L, EIF4H, EIF5AL1, ELL3, ELMOD3,
ELOA, EMC1, EMC4, EMC6, ENO1, ENPP7, EPC1, EPM2AIP1, EPOP, ESCO2, EXO1, FAAP100, FAAP20, FAM110C, FAM186B, FAM209A, FAM219A, FAM229A, FAM50A, FANCF, FANCM, FARS2, FASN, FBXL17, FBXL6,
FBXO42, FDX1, FERMT3, FH, FKRP, FNDC10, FOSL1, FOXM1, FOXRED1, FRG2B, GART, GATA5, GATAD2A, GATC, GCH1, GDE1, GET4, GFM1, GID4, GJC3, GLI4, GLRX3, GLRX5, GMNN, GNAS,
GPR151, GRSF1, GSDMD, GTPBP2, GTPBP8, GTSE1, GZMA, H1-1, H1-2, H2AC21, H2AC7, H2AC8, H2BC18, H2BC26, H3-3B, H3C1, H3C4, H4C1, H4C16, H4C4, H4C9, HAP1, HAPLN2, HCFC1R1, HDHD5,
HJV, HMCES, HNRNPA0, HNRNPA1L2, HNRNPA2B1, HNRNPR, HNRNPUL2, HOXD13, HS1BP3, HSD17B10, HSF1, HSP90AB1, HSPA14, HUS1, IER3, IGFBP7, IKBKE, IL23A, IMMT, IMPDH2, INHBE, INTS10, IQCC, ISCA1, ISYNA1,
ITGA2B, JAZF1, JMJD6, JOSD1, KATNB1, KCTD10, KCTD5, KDM5A, KDM5C, KEAP1, KHDC4, KIAA1143, KIF14, KIF18B, KIF2C, KIFBP, KLF6, KLF7, KMT2D, KREMEN2, KRT33A, KRTAP10-1, KRTAP19-7, L3HYPDH, LAMTOR4,
LCMT1, LCMT2, LCN6, LIMD2, LIN54, LIN7C, LIPT1, LLPH, LOXL4, LRCH3, LRRC73, LY6G5C, LYPD2, LYSMD1, MACROD1, MAF1, MAFG, MAIP1, MAP1LC3B, MAP2K1, MAP2K2, MAP3K11, MAPK1, MAPK3, MARCHF9,
MARCKS, MATCAP1, MATR3, MBTD1, MBTPS2, MCMBP, MDM2, MEAF6, MED19, MEN1, METTL1, METTL17, METTL23, METTL25, MFSD1, MGAT2, MICOS10, MIPEP, MITF, MKRN1, MMGT1, MMP23B, MOGS, MORN1, MPV17L2,
MPZL1, MRM1, MROH6, MRPL1, MRPL12, MRPL15, MRPL16, MRPL17, MRPL18, MRPL23, MRPL24, MRPL3, MRPL46, MRPL50, MRPL58, MRPS18B, MRPS18C, MRPS2, MRPS25, MRPS28, MRPS31, MRPS35, MRPS6, MSH2, MT1X,
MT2A, MTCH2, MTERF3, MTERF4, MTMR4, MTRF1L, MTRFR, MUC20, MYD88, MYG1, MYO19, MZF1, MZT2B, NAA30, NABP2, NACA2, NAPRT, NASP, NDUFA1, NDUFA13, NDUFA2, NDUFA5, NDUFA6, NDUFA7, NDUFA8,
NDUFAF3, NDUFAF4, NDUFAF6, NDUFAF7, NDUFB11, NDUFB2, NDUFB4, NDUFB6, NDUFB8, NDUFS1, NDUFS2, NDUFS3, NF2, NFATC2, NFATC2IP, NFKBIE, NGLY1, NHEJ1, NME1, NME2, NMRAL1, NOA1, NPL, NRDC, NSMCE4A,
NSUN4, NUDT16L1, NUTM2A, NXPE3, OGA, OR4D2, OR4K1, OSBPL8, OST4, OVCA2, PABIR1, PANK3, PAQR4, PAQR6, PARD6G, PARL, PARP1, PARS2, PC, PCBP4, PCIF1, PCNX3, PCTP, PDCD5, PDCD6,
PDCD6IP, PDCL3, PDF, PDP2, PEF1, PET117, PEX11B, PFDN4, PFKFB4, PGAM5, PGRMC1, PHF12, PHF23, PIGH, PIGS, PIGW, PIGX, PILRA, PINK1, PLEKHM1, PMP22, PMVK, PNKP, PODXL, POGZ,
POLE3, POLG, POLG2, POLH, POLQ, POLR2M, POLR3D, PPA2, PPM1D, PPM1G, PPP1R1A, PPP2R2A, PPP6C, PPP6R2, PPP6R3, PRCC, PRKAB1, PRKAB2, PRKAG1, PROCA1, PRRC1, PRUNE1, PSME3, PSMG1, PTCD1,
PTGES3, PTK2, PTMS, PTPN18, PTRH2, PTTG1, PUS1, PXN, PYGL, PYURF, RAB24, RAB26, RAB43, RAC3, RAD54L, RAI1, RANBP1, RASGRP2, RBM34, RBSN, RCC1L, RDM1, REEP2, RELA, RGP1,
RHBDF1, RHPN1, RIN1, RMI2, RMND5A, RNASEH2C, RNF138, RNF168, RNF40, RPIA, RPL41, RPP25L, RPRD1B, RPS6KA4, RPUSD4, RRAD, RRAGA, RRP36, RSAD1, RTRAF, RXYLT1, SAP130, SAT2, SBK1, SCG5,
SCNM1, SCO1, SCYL1, SELENOH, SERINC4, SETD2, SETDB1, SETX, SFR1, SFT2D3, SGK1, SHARPIN, SHCBP1, SIGMAR1, SINHCAF, SLC22A23, SLC25A10, SLC25A22, SLC25A33, SLC25A51, SLC29A4, SLC2A6, SLC30A7, SLC35B2, SLC38A2,
SLC38A7, SLC39A4, SLC3A2, SLC44A2, SLC44A3, SLC4A1AP, SLC6A8, SLC7A5, SLCO4A1, SLFNL1, SMAGP, SMARCA4, SMPD4, SNX32, SOX10, SOX9, SPHK1, SREK1, SRI, SRRM2, SSR1, SSR2, ST3GAL6, STAMBP, STARD7,
STIP1, STRC, STRN, SURF1, SUZ12, SYDE2, SYNCRIP, TADA1, TADA2A, TAF1D, TAF5L, TAF6L, TAFAZZIN, TBC1D10C, TBC1D5, TBX6, TCHH, TEDC1, TEPSIN, TFAP2C, TFAP4, TGFBRAP1, THAP5, THEM6, THOC6,
TIFAB, TIGD5, TIMMDC1, TIPRL, TKT, TLCD1, TM7SF2, TM9SF1, TMEM161B, TMEM179B, TMEM44, TMEM52, TMEM69, TMF1, TMSB10, TMX2, TNFRSF12A, TNPO1, TOM1L1, TOR1AIP2, TOR2A, TOX4, TPM3, TRAF7, TRIM28,
TRIM45, TRIM46, TRIM61, TRIM65, TRIP13, TRMT10C, TRMT1L, TRPM8, TSFM, TSLIG2, TSN, TSPAN31, TTC14, TUBB2B, TUBB4B, TUT7, TWF1, TWNK, TXK, TXN2, TXNDC17, TYRO3, TYW5, UBAP2L, UBE2J2,
UBE2O, UBE2Q1, UBE2S, UBE2Z, UBE3D, UBIAD1, UBR5, UCHL5, UMPS, UNC50, UQCC3, UQCC4, UQCR10, UQCR11, USP33, VCL, VCPKMT, VOPP1, VPS16, VPS54, VTI1B, VTN, WARS2, WASHC2C, WDR48,
WDR54, WDR73, WDR76, WHR1, WNT2B, XKR4, XRCC1, XXYLT1, XYLT2, YJEFN3, YME1L1, YPEL1, YWHAB, YWHAG, ZBTB39, ZC3H3, ZDHHC18, ZEB2, ZFP69B, ZFP91, ZFYVE26, ZMYM2, ZNF143, ZNF622, ZNF687,
ZNF689
